Pectus Carinatum
Rattus norvegicus, Rat Genome Database disease ontology annotations

A developmental anomaly characterized by abnormal anterior protrusion of the STERNUM and adjacent COSTAL CARTILAGE.

Identifier: DOID:9004665
Synonyms: Arcuate Pectus Carinatum; Arcuate Pectus Carinatums; Chondrogladiolar Pectus Carinatum; Chondrogladiolar Pectus Carinatums; Chondromanubrial Pectus Carinatum; Chondromanubrial Pectus Carinatums
Parent terms: is a bone development disease; is a cartilage disease; is a Musculoskeletal Abnormalities
Evidence codes: ISO sequence orthology

Genes annotated directly (74):
- Ass1 (argininosuccinate synthase 1): ISO from ClinVar PMID:11941481
- Asxl3 (ASXL transcriptional regulator 3): ISO from ClinVar PMID:25741868
- Atp7b (ATPase copper transporting beta): ISO from ClinVar PMID:10453196
- Atrx (ATRX, chromatin remodeler): ISO from ClinVar PMID:10995512
- Avpr2 (arginine vasopressin receptor 2): ISO from ClinVar PMID:15872203
- Brca2 (BRCA2, DNA repair associated): ISO from ClinVar PMID:10882858
- C1h19orf12 (similar to human chromosome 19 open reading frame 12): ISO from ClinVar PMID:25741868
- Cacna1e (calcium voltage-gated channel subunit alpha1 E): ISO from ClinVar PMID:25741868
- Chrnb2 (cholinergic receptor nicotinic beta 2 subunit): ISO from ClinVar PMID:26467025
- Clcn1 (chloride voltage-gated channel 1): ISO from ClinVar PMID:28492532
- Coasy (Coenzyme A synthase): ISO from ClinVar PMID:25741868
- Col11a2 (collagen type XI alpha 2 chain): ISO from ClinVar PMID:15922184
- Col1a2 (collagen type I alpha 2 chain): ISO from ClinVar PMID:25741868
- Col2a1 (collagen type II alpha 1 chain): ISO from ClinVar PMID:15895462
- Col3a1 (collagen type III alpha 1 chain): ISO from ClinVar PMID:20301667
- Col6a1 (collagen type VI alpha 1 chain): ISO from ClinVar PMID:25741868
- Col9a3 (collagen type IX alpha 3 chain): ISO from ClinVar PMID:28492532
- Crebbp (CREB binding lysine acetyltransferase): ISO from ClinVar PMID:20684013
- Cyp27b1 (cytochrome P450, family 27, subfamily b, polypeptide 1): ISO from ClinVar PMID:25741868
- Dhtkd1 (dehydrogenase E1 and transketolase domain containing 1): ISO from ClinVar PMID:28492532
- Dnmt3a (DNA methyltransferase 3 alpha): ISO from ClinVar PMID:28492532
- Dvl1 (dishevelled segment polarity protein 1): ISO from ClinVar PMID:25741868
- Ears2 (glutamyl-tRNA synthetase 2, mitochondrial): ISO from ClinVar PMID:22492562
- Efemp1 (EGF-like fibulin extracellular matrix protein 1): ISO from ClinVar PMID:25741868
- Fbn1 (fibrillin 1): ISO from ClinVar PMID:10486319
- Fbn2 (fibrillin 2): ISO from ClinVar PMID:28492532
- Ftsj1 (FtsJ RNA 2'-O-methyltransferase 1): ISO from ClinVar PMID:25741868
- Gabra1 (gamma-aminobutyric acid type A receptor subunit alpha 1): ISO from ClinVar PMID:28492532
- Galns (galactosamine (N-acetyl)-6-sulfatase): ISO from ClinVar PMID:10814710
- Glb1 (galactosidase, beta 1): ISO from ClinVar PMID:25741868
- Gli3 (GLI family zinc finger 3): ISO from ClinVar PMID:20672375
- Idua (alpha-L-iduronidase): ISO from ClinVar PMID:11735025
- Inpp5k (inositol polyphosphate-5-phosphatase K): ISO from ClinVar PMID:25741868
- Kmt2d (lysine methyltransferase 2D): ISO from ClinVar PMID:25741868
- Kras (KRAS proto-oncogene, GTPase): ISO from ClinVar PMID:17056636
- Lama2 (laminin subunit alpha 2): ISO from ClinVar PMID:25741868
- Lins1 (lines homolog 1): ISO from ClinVar PMID:25741868
- Ltbp4 (latent transforming growth factor beta binding protein 4): ISO from ClinVar PMID:25741868
- Lzts1 (leucine zipper tumor suppressor 1): ISO from ClinVar PMID:28492532
- Map2k1 (mitogen activated protein kinase kinase 1): ISO from ClinVar PMID:25741868
- Map2k2 (mitogen activated protein kinase kinase 2): ISO from ClinVar PMID:17366577
- Megf10 (multiple EGF-like domains 10): ISO from ClinVar PMID:25741868
- Morc2 (MORC family CW-type zinc finger 2): ISO from ClinVar PMID:25741868
- Myh7 (myosin heavy chain 7): ISO from ClinVar PMID:12820698
- Myo15a (myosin XVA): ISO from ClinVar PMID:24033266
- Naglu (N-acetyl-alpha-glucosaminidase): ISO from ClinVar PMID:37091313
- Nf1 (neurofibromin 1): ISO from ClinVar PMID:21354044
- Nfatc1 (nuclear factor of activated T-cells 1): ISO from ClinVar PMID:28492532
- Obsl1 (obscurin like cytoskeletal adaptor 1): ISO from ClinVar PMID:19481195
- Pnkp (polynucleotide kinase 3'-phosphatase): ISO from ClinVar PMID:17576681
- Poglut1 (protein O-glucosyltransferase 1): ISO from ClinVar PMID:28492532
- Ptch1 (patched 1): ISO from ClinVar PMID:25741868
- Ptdss1 (phosphatidylserine synthase 1): ISO from ClinVar PMID:28492532
- Ptpn11 (protein tyrosine phosphatase, non-receptor type 11): ISO from ClinVar PMID:11992261
- Pygm (glycogen phosphorylase, muscle associated): ISO from ClinVar PMID:25741868
- Rps6ka3 (ribosomal protein S6 kinase A3): ISO from ClinVar PMID:16199547
- Sbf1 (SET binding factor 1): ISO from ClinVar PMID:25741868
- Scn11a (sodium voltage-gated channel alpha subunit 11): ISO from ClinVar PMID:25741868
- Scn4a (sodium voltage-gated channel alpha subunit 4): ISO from ClinVar PMID:1310898
- Sin3a (SIN3 transcription regulator family member A): ISO from ClinVar PMID:25741868
- Slc12a2 (solute carrier family 12 member 2): ISO from ClinVar PMID:25741868
- Slc26a2 (solute carrier family 26 member 2): ISO from ClinVar PMID:10465113
- Smad2 (SMAD family member 2): ISO from ClinVar PMID:25741868
- Snap25 (synaptosome associated protein 25): ISO from ClinVar PMID:25741868
- Sos1 (SOS Ras/Rac guanine nucleotide exchange factor 1): ISO from ClinVar PMID:16267129
- Tbx2 (T-box transcription factor 2): ISO from ClinVar PMID:25741868
- Tgfb2 (transforming growth factor, beta 2): ISO from ClinVar PMID:22772368
- Tgfb3 (transforming growth factor, beta 3): ISO from ClinVar PMID:25741868
- Tgfbr1 (transforming growth factor, beta receptor 1): ISO from ClinVar PMID:16596670
- Tgfbr2 (transforming growth factor, beta receptor 2): ISO from ClinVar PMID:25741868
- Traf7 (TNF receptor associated factor 7): ISO from ClinVar PMID:25741868
- Trnt1 (tRNA nucleotidyl transferase 1): ISO from ClinVar PMID:28492532
- Trps1 (transcriptional repressor GATA binding 1): ISO from ClinVar PMID:11112658
- Ttn (titin): ISO from ClinVar PMID:37091313

Genes annotated directly: ISO from ClinVar (12):
- Ash1l (ASH1 like histone lysine methyltransferase)
- Cic (capicua transcriptional repressor)
- Eif5a (eukaryotic translation initiation factor 5A)
- Hnrnpu (heterogeneous nuclear ribonucleoprotein U)
- Kdm5b (lysine demethylase 5B)
- Piezo2 (piezo-type mechanosensitive ion channel component 2)
- Ppp2r5d (protein phosphatase 2, regulatory subunit B', delta)
- Setd5 (SET domain containing 5)
- Snrnp200 (small nuclear ribonucleoprotein U5 subunit 200)
- Stag2 (STAG2 cohesin complex component)
- Trmu (tRNA mitochondrial 2-thiouridylase)
- Tsc1 (TSC complex subunit 1)
